Organism: Homo sapiens
Source: Harmonizome dataset DepMap CRISPR Gene Dependency
Set type: cell line
Association: gene-cell line associations by sensitivity of cell line to gene knockdown
Measurement: relative cell proliferation

Genes (420):
PCSK7, PDE10A, TMC7, ALLC, PXT1, PSMA8, ANGPTL4, HS2ST1, ANOS1, RC3H2, HDHD2, OSTM1, SIL1, ATAD3A, OR52N2, LRRC38, DLG4, PXDNL, ARID1B, MRGPRG, VIL1, SYNE4, SLC2A4RG, ZBTB8B, SLC68A1,
PSG9, FBXL18, HABP2, CXCR2, PRDM7, CMSS1, ZNF763, CNKSR3, GGT7, ADGRG2, SHPK, IVD, ITPKA, PAX4, RPS6KB2, ZNF692, GJB2, C15orf61, CDSN, OSER1, BCHE, STARD13, ZNF37A, SYT16, HTRA4,
STX6, PTPRO, PRKCD, MAN1A1, LIMA1, PPP1R18, ZNF836, ADAP2, CRYZ, GSTA1, TSPAN33, ZFR2, HP1BP3, FHIP2A, SYT10, ACTL7A, GMEB1, PPP1R15A, MNDA, SAYSD1, KIF2A, SLC6A7, CEP170, DENND11, ZNF79,
E2F7, ATP2B3, ZNF671, PARD3, GDPD1, SLC25A45, INPP5E, CDH17, SACK1F, MAP3K1, LRP2, ADAMTSL5, GASK1A, ANK1, CACUL1, KAZALD1, TBC1D31, OR5I1, TRPA1, BAZ2A, TP53INP2, TIA1, STOX1, ETFBKMT, OR2T35,
PCBP4, SSX7, FMR1NB, LPP, ARHGEF40, RTL8B, SLC25A48, FAM114A1, ZKSCAN2, SRSF12, SEC14L6, NKX2-5, FOXC2, KDM3B, OR2T12, CXorf38, NPFFR1, AXL, CFAP410, MSANTD3, RANBP10, HEMGN, CASR, FAM209B, ZNF564,
TMEM86A, MLXIPL, CDKN1C, CDH2, OAS2, SLC29A4, CSNK1G1, CCDC87, TK1, HSD3B7, ZNF606, WFDC10B, NUDT10, LGALS3, RGS9, PBRM1, FLYWCH1, C6orf15, STK24, CCL3, ADAMTS1, CBLN4, AGPAT2, SIGLEC8, SLC25A18,
FAM47E, PARP4, UACA, MIXL1, RIC8A, SSX2IP, FGFR1, COL4A3, ENOPH1, ZNF667, FNDC1, TRHDE, FERMT3, TLE1, TAB1, TLR6, UCN, SNN, IWS1, UBE2U, AKAP7, EDA2R, TP53BP2, TMEM255A, AACS,
RSRC1, ARL4D, PARM1, BSPRY, RASAL1, MAPK3, CFC1, ARSB, PTGDR2, KISS1, PANK3, OR7G2, PRDM11, GJA10, CES5A, CAMSAP3, ORM2, SEC23IP, CCR5, JUN, OR1Q1, ZMYND10, RCN2, SIRT4, FOXI1,
KCNT1, OR14C36, SCGB2B2, PCYT1B, MAGED1, UBE2E1, BCL10, PAGE2, UBR3, DISC1, TIAL1, ACADL, SHISA9, OLIG2, GALNT9, OR6S1, PHF1, HSPA2, VCPIP1, PRSS54, CHCHD6, AGBL5, ASB14, KLK6, IRF7,
ANKFY1, PRKCI, TM9SF3, LOXHD1, IL17RE, HTN1, APOBEC2, ASB18, UGT2B11, UNC119B, JADE2, OR10A7, SLC5A4, ESYT1, OR4E2, IQCF1, NXPH4, PDK2, OR11H6, NAGS, FOXF1, PAK2, HSPA13, DNASE2, POLR3D,
NLRP5, PCGF2, ADAMTS4, SIRT7, CBFB, RIT2, ALDH5A1, PRKAR1A, PGLYRP1, C2orf72, NAV2, ZNF648, IL3, ADAM23, TDRD10, QSOX2, TICAM1, SLFN5, GDF2, PCDH8, LRSAM1, PLXNB3, CRTAP, GAST, LMNA,
TCAIM, NMU, TMEM205, DUSP26, ENTREP2, OSBPL6, LCE1D, PABIR1, SLC16A3, ATXN7L3, TM2D2, PSG1, LYST, APOL3, SLC25A28, FBXO31, CAPN3, OR2W3, FRS2, WDR45, MAMSTR, SMUG1, HOXC5, ZMAT4, HPS1,
OPRM1, IGSF22, IQCF3, IRGC, MACROD2, FBXO27, MAPK15, ASPM, ANP32D, MIP, KRTAP17-1, CACNG1, PLG, SH2D3A, MACROD1, ZNF16, XKR6, ATCAY, MAGEB16, FAM24A, SAMHD1, CAMKMT, DNAJB14, GPR45, SPHK1,
HOXA9, FUT5, MAPRE3, SORBS2, STKLD1, LEMD2, SLC44A2, RBBP8NL, ZCCHC2, CD82, TOR2A, TAF3, ACCS, PRKX, SLC4A8, TBC1D22B, ELMO2, GNAI3, DYRK2, NSUN2, CST6, MCPH1, POLL, BRK1, DAZAP1,
RADIL, CORO1C, CYP2D6, BAG6, OR6B2, GOLGA6L6, CBX6, ALG6, PLA2G12A, PINLYP, TMEM209, RBM11, LIN54, KCNH8, FAM209A, F8, XYLT2, MYADML2, OR2M2, GCHFR, CHST7, PTPN20, ARHGAP11A, PKP1, KRTAP13-1,
WFDC3, PMEL, LCN10, FOXD4L5, RBM12, ZNF701, ZNF354B, CUL9, CLDN7, RUNX2, KRT40, OR1D5, ZCCHC12, PRR15L, RGS4, MESD, RAPH1, CRELD1, PPP5C, AKAP11, BBS7, GLS2, CCNT1, MEN1, CLCN6,
GAL3ST4, PTGER1, SFI1, PDCL, OCA2, CNNM2, ARHGEF10, RAB5C, MAGEC3, SLC49A4, PRPH, WWP2, ENSA, KIF13A, IYD, OR4K2, MMD2, TMEM106B, LRCH2, GPR176

Gene set: SNU423
Link: https://depmap.org/portal/cell_line/ACH-000493
